Prunus dulcis: curated Gene Ontology annotations
Source: UniProt-GOA
Evidence codes: IC inferred by curator; IDA direct assay; IEP expression pattern; ISS sequence or structural similarity; TAS traceable author statement

cotyledon development (biological process, GO:0048825)
- Q43607 (Prunin 1 Pru du 6): involved in, IEP PMID:7865791

nitrile metabolic process (biological process, GO:0050898)
- MDL2 ((R)-mandelonitrile lyase 2): involved in, TAS PMID:19256550

protein hexamerization (biological process, GO:0034214)
- E3SH28 (Prunin 1 Pru du 6.0101): involved in, IDA PMID:23498967
- Q43607: involved in, IDA PMID:18553996; involved in, IDA PMID:19694440

seed development (biological process, GO:0048316)
- E3SH28: involved in, IEP PMID:21720172
- Q43607: involved in, IEP PMID:7865791

GTPase activity (molecular function, GO:0003924)
- TUBA (Tubulin alpha chain): enables, ISS

UDP-glycosyltransferase activity (molecular function, GO:0008194)
- UGT85A19 ((R)-mandelonitrile beta-glucosyltransferase): enables, IDA PMID:32688778

flavin adenine dinucleotide binding (molecular function, GO:0050660)
- MDL2: enables, IDA PMID:19256550

mandelonitrile lyase activity (molecular function, GO:0046593)
- MDL2: enables, TAS PMID:19256550

nutrient reservoir activity (molecular function, GO:0045735)
- E3SH28: enables, IC PMID:21720172
- Q43607: enables, IC PMID:7865791; enables, IC PMID:18553996; enables, IC PMID:18097098

extraorganismal space (cellular component, GO:0043245)
- E3SH28: located in, IDA PMID:21720172; located in, IDA PMID:23498967
- Q43607: located in, IDA PMID:7865791; located in, IDA PMID:18097098; located in, IDA PMID:18553996
